Transcription factor: ZNF700 (zinc finger protein 700)
Species: Homo sapiens
Database: ChEA3 tissue library, lymphatic
Content: genes co-expressed with the factor in samples of this tissue

Co-expressed genes (300):
INTS6L, ZNF224, PRPF39, RBM6, ZNF266, THOC1, CLK4, AHSA2P, ZMAT1, ERCC5, PPWD1, METTL3, ERMN, CH507-9B2.9, RP11-488L18.4, CPT1B, ANAPC4, FNBP4, TTC13, LUC7L, ANO9, GOLGA8A, PRPF3, GSAP, CLEC2D,
GOLGA8B, SRSF11, RP11-75L1.2, NGLY1, MCOLN2, CLK2, GOLGA2P5, ZNF655, AGER, SFSWAP, RP1-228P16.1, C2CD5, MAP4K1, CDC16, RBM39, NPIPB5, ENTPD4, ZMYM6, TRA2A, ZBED5, IKBKB, ZNF202, GRIPAP1, MTRF1, ZNF182,
BLNK, ALG13, TTLL3, ZNF600, DENND1C, CCDC88B, NKTR, IRAK4, NFKBIE, PPIL2, ARHGAP4, OGA, AKAP17A, CARD11, POLM, PRPF38B, KCNAB3, TTC14, WDR91, NPM1P25, CBLN3, DOK3, PNISR, PMS2P3, H2BW2,
PMS2CL, PAN2, SUPT7L, UPK3BL1, ZMIZ2, ZNF138, PABIR2, ARGLU1, TTC41P, PHF11, DENND4B, MSL3, PARVG, RBM25, STX16, AMPD3, ST3GAL5, ARHGEF1, ZNF354A, CLK1, OGT, GPCPD1, ADPGK, NSUN5P1, MICAL1,
MSANTD2, AMY2B, ZNF789, RP3-395C13.1, CENATAC, FCHSD1, AC024937.6, CEPT1, ARHGAP25, ZNF439, CARMIL2, TIA1, RBM26, IRF3, ZCCHC8, DDX51, DEF6, CAPRIN2, RSRP1, TRAF5, PARP15, SRRT, ZNF548, ERMARD, LUC7L3,
ACIN1, ZNF589, TAFAZZIN, ZNF76, IFNLR1, CERS5, OFD1, STAT6, TUBGCP6, CCT6A3P, VAMP4, BTAF1, ZBTB14, TBC1D10C, ZNF195, PPP1R3E, TMEM86B, MARCHF9, AKAP8, SF3B1, RP4-635E18.9, ZNF763, CDK5RAP3, ANKRD13A, CPSF7,
DCANP1, ANKRD10, PRKD2, NOL8, PTCD3, IFT80, PPP4R3A, POLG2, TRIM52, CCNT2, BTN2A2, CDK11A, VAMP1, IQCB1, DDX55, FCRL3, RCOR3, DPH7, RP11-56M3.1, ZNF671, HLA-DPA3, RASAL3, ZNF707, CHKB, ARHGAP45,
GORAB, KRI1, NFKB2, OSGEP, VOPP1, GTSF1L, SIRT7, NFATC2IP, ANKRD49, ADAT2, RASGRP2, CMTR1, GSDMB, TMEM243, CCDC88C, UBA7, TMC8, ZNF84, EVL, PDE7A, DCAF15, PABPC1L, NUP42, KLHL14, TARBP1,
NSUN5P2, ZBTB48, STRADA, ORMDL1, OR11H7, ABCA7, HCG4P11, PSME3IP1, MAP3K14, ZNF83, CNR1, FAM193B, SAFB2, RP11-141C7.3, TRMT1, TBC1D3L, TLR10, ZNF107, PARP6, RP11-407P18.1, SLC2A11, SP140, HNRNPH1, ZNF211, EP400P1,
GOLGA6L9, VAV1, MRE11, SLC2A5, TAP2, TNK2, ZNF558, LIMD2, AIM2, EMB, TRAF1, EML6, RP11-514P8.6, KCND1, NPIPB3, RASSF4, PCYOX1L, EED, HLA-DMA, TRAPPC14, IL18, SECISBP2, VN1R85P, SYMPK, NDUFAF7,
LAX1, FCRL5, TRAF3IP3, USP4, ZRSR2, PRKRIP1, INO80E, HLA-DMB, CDK5RAP1, RP11-231C14.4, RWDD3, PLA2G2D, RSRC2, ZFP62, CNTRL, SYTL1, RP4-798A17.5, DMTF1, MRPS25, TNFAIP8, BTN2A1, VCPKMT, KDM2B, OR7E140P, ZNF317,
LPAR5, MFSD8, ANKHD1, MAPK8IP3, NADSYN1, HLA-F, TRIM22, GEN1, LRRC39, WNT10A, DYNLT2, LRCH4, MUTYH, MTERF4, CEP95, ZCWPW1, FBXO41, RBBP6, PMS1, RP13-685P2.7, PASK, DMAP1, ZNF783, OR2B6, NSMAF
